# MCM4

Organism: Homo sapiens
Source: miEAA, miRTarBase mature

microRNAs (48):
hsa-let-7b-5p hsa-miR-1-3p hsa-miR-1206 hsa-miR-1251-5p hsa-miR-1281 hsa-miR-1285-5p hsa-miR-129-5p hsa-miR-1301-5p hsa-miR-1304-3p hsa-miR-137-3p hsa-miR-183-5p hsa-miR-193b-3p hsa-miR-216b-5p hsa-miR-2276-3p hsa-miR-24-3p hsa-miR-31-3p hsa-miR-320a-3p hsa-miR-324-3p hsa-miR-34a-5p hsa-miR-3613-3p hsa-miR-3672 hsa-miR-3675-3p hsa-miR-371a-5p hsa-miR-371b-5p hsa-miR-372-5p
hsa-miR-373-5p hsa-miR-4284 hsa-miR-4485-5p hsa-miR-4524a-3p hsa-miR-4638-5p hsa-miR-4639-3p hsa-miR-501-3p hsa-miR-517-5p hsa-miR-539-5p hsa-miR-548c-3p hsa-miR-5571-3p hsa-miR-5590-5p hsa-miR-616-5p hsa-miR-633 hsa-miR-6502-5p hsa-miR-6741-3p hsa-miR-6791-3p hsa-miR-6794-3p hsa-miR-6822-3p hsa-miR-6829-3p hsa-miR-6864-3p hsa-miR-6890-3p hsa-miR-8055
